ventricular endocardium
Danio rerio, FishEnrichr library Phenotype GeneRIF

Set type: genes linked to the term through PubMed papers that mention both

Genes (12):
- bmp4 (bone morphogenetic protein 4)
- cemip2 (cell migration inducing hyaluronidase 2)
- efnb2a (ephrin B2a)
- hmmr (hyaluronan mediated motility receptor)
- hs3st1l1 (heparan sulfate (glucosamine) 3-O-sulfotransferase 1-like1)
- id4 (inhibitor of DNA binding 4)
- notch1a (notch receptor 1a)
- nrg1 (neuregulin 1)
- serpine1 (serpin peptidase inhibitor, clade E (nexin, plasminogen activator inhibitor type 1), member 1)
- tal1 (T-cell acute lymphocytic leukemia 1)
- tek (TEK tyrosine kinase, endothelial)
- tie1 (tyrosine kinase with immunoglobulin-like and EGF-like domains 1)
